Organism: Homo sapiens
Source: Alliance of Genome Resources disease annotations
Evidence codes: IAGP association of genotype and phenotype; IEA electronic annotation; IMP mutant phenotype

Associated genes (3):
- NF2 (NF2, moesin-ezrin-radixin like (MERLIN) tumor suppressor): implicated via orthology, IEA based on Nf2 (Mmu) | implicated, IAGP PMID:29409008; IAGP PMID:28365909; IAGP
- SMARCB1 (SWI/SNF related BAF chromatin remodeling complex subunit B1): implicated, IAGP PMID:28365909
- VEGFA (vascular endothelial growth factor A): implicated, IMP PMID:19587327

Disease: vestibular schwannomatosis
A schwannomatosis characterized by bilateral vestibular schwannomas or a combination of unilateral vestibular schwannomas, non-vestibular schwannomas, meningiomas, ependymomas, and specific eye abnormalities that has material basis in heterozygous mutation in the NF2 gene on chromosome 22q12.2. Eye abnormalities include juvenile subcapsular or cortical cataract, epiretinal membrane in a person less than 40 years old, and retinal hamartoma. This disease has been revised by international consensus. It was previously referred to as neurofibromatosis 2.
Identifier: DOID:0111252
Synonyms: ACN; acoustic neurofibromatosis; BANF; Bilateral Acoustic Neurinoma; bilateral acoustic neurinomas; bilateral acoustic neurofibromatoses
Parent terms: is a acoustic neuroma; is a schwannomatosis
